MP:0003038 decreased myocardial infarction size
Mus musculus, Enrichr library MGI Mammalian Phenotype 2017

Set type: genes associated with a phenotype

Genes (19):
- Sstr2 (somatostatin receptor 2)
- Pla2g5 (phospholipase A2, group V)
- Bbc3 (BCL2 binding component 3)
- Becn1 (beclin 1, autophagy related)
- Adora3 (adenosine A3 receptor)
- Npr1 (natriuretic peptide receptor 1)
- Masp2 (MBL associated serine protease 2)
- Ngfr (nerve growth factor receptor (TNFR superfamily, member 16))
- Olr1 (oxidized low density lipoprotein (lectin-like) receptor 1)
- Vwf (Von Willebrand factor)
- Cd44 (CD44 antigen)
- Pla2g10 (phospholipase A2, group X)
- Gsk3b (glycogen synthase kinase 3 beta)
- Mapk14 (mitogen-activated protein kinase 14)
- Mmp9 (matrix metallopeptidase 9)
- Ppif (peptidylprolyl isomerase F (cyclophilin F))
- Dusp6 (dual specificity phosphatase 6)
- Mapkapk2 (MAP kinase-activated protein kinase 2)
- Tsc2 (TSC complex subunit 2)
